Gene set: alpha-amino acid metabolic process (GO:1901605)
Species: Saccharomyces cerevisiae
Database: YeastEnrichr library GO Biological Process 2018
Set type: genes annotated to a Gene Ontology biological process

Genes (9):
- ARG1 (argininosuccinate synthase)
- BNA4 (kynurenine 3-monooxygenase)
- CAR2 (ornithine-oxo-acid transaminase)
- HPA2 (histone acetyltransferase)
- HPA3 (D-amino-acid N-acetyltransferase)
- RMT2 (protein-arginine N5-methyltransferase)
- SAM4 (S-adenosylmethionine-homocysteine S-methyltransferase SAM4)
- THR1 (homoserine kinase)
- TYR1 (prephenate dehydrogenase (NADP(+)))
